# 17885619-Table3b

Organism: Homo sapiens
Source: Harmonizome dataset GeneSigDB Published Gene Signatures
Set type: PubMedID
Association: gene-PubMedID associations by PubMedID of publication reporting gene signature
Measurement: association by data aggregation

Genes (32):
- APMAP (adipocyte plasma membrane associated protein)
- C1R (complement C1r)
- CLU (clusterin)
- CNN3 (calponin 3)
- COL14A1 (collagen type XIV alpha 1 chain)
- COL1A1 (collagen type I alpha 1 chain)
- COL1A2 (collagen type I alpha 2 chain)
- COLEC12 (collectin subfamily member 12)
- CTSB (cathepsin B)
- CTSH (cathepsin H)
- CTSK (cathepsin K)
- CTSS (cathepsin S)
- DBI (diazepam binding inhibitor, acyl-CoA binding protein)
- DCN (decorin)
- FMOD (fibromodulin)
- FTLP3 (ferritin light chain pseudogene 3)
- FYN (FYN proto-oncogene, Src family tyrosine kinase)
- GPNMB (glycoprotein nmb)
- HTRA1 (HtrA serine peptidase 1)
- ITGB2 (integrin subunit beta 2)
- MMP2 (matrix metallopeptidase 2)
- PECAM1 (platelet and endothelial cell adhesion molecule 1)
- SELENOW (selenoprotein W)
- SFRP4 (secreted frizzled related protein 4)
- SNAI2 (snail family transcriptional repressor 2)
- SOBP (sine oculis binding protein homolog)
- SPARC (secreted protein acidic and cysteine rich)
- SPON1 (spondin 1)
- TGFBR2 (transforming growth factor beta receptor 2)
- VIM (vimentin)
- WWTR1 (WW domain containing transcription regulator 1)
- ZFP36L2 (ZFP36 like 2 zinc finger CCCH-type)

Study: PMID:17885619
Link: http://genesigdb.org/genesigdb/signaturedetail.jsp?signatureId=17885619-Table3b
